fatty acid biosynthetic process (GO:0006633)
Caenorhabditis elegans, WormEnrichr library GO Biological Process 2018

Set type: genes annotated to a Gene Ontology biological process

Genes (27):
elo-6 elo-3 fat-7 fat-1 fat-6 fat-5 abhd-3.2 elo-1 let-767 hpo-8 elo-4 acly-1 fat-4 art-1 fat-3 mcat-1 R10E4.9 acly-2 elo-7 elo-5 pod-2 elo-8 abhd-3.1 fat-2 elo-9
lias-1 elo-2
